Transcription factor: TFEB (transcription factor EB)
Species: Homo sapiens
Database: ChEA3 tissue library, fibroblast
Content: genes co-expressed with the factor in samples of this tissue

Co-expressed genes (300):
RASSF9, PNLIPP1, GMEB1, RAB6C, RP11-346C16.4, PAICSP1, TMEM168, KCNN1, ACTG1P23, HCFC1R1, CEP76, SLC44A4, PAXIP1, AGO4, PCDHB9, BEND2, CXXC5, ZNF177, FAM197Y3, FAM197Y7, GRM1, PRR27, MAP2K7, ACTA1, FAM135A,
CDH26, PYHIN1, EID2B, RP11-147I3.1, RPL26P19, IQANK1, MIEF2, SEPTIN7P9, AC079753.4, ACTR3C, TLR10, FAM78B, CNDP1, NCR1, SYNJ2BP, IL2RG, LYZ, QTRT2, RPL30P15, RP11-153I24.5, UBE2Q2P1, SLC46A1, BDNF, TADA2B, CCDC69,
SYDE2, RP11-365F18.3, PCDHB13, SNAPC4, TEPSIN, ADAP2, DHRS7, RP11-12M9.4, DISP2, SLC8B1, PUDP, CXCR2, HMGB1P39, GRM6, GID4, ZNF215, NKX6-2, FOXH1, AGBL4, RPS16, PIDD1, ZNF584, ASB18, VSIG1, PABPC1P11,
IFITM2, PRR5, GPX1P1, SNX20, GATD1, KLC4, HRK, C2orf92, SLC25A25, TSC22D2, SPATA21, MTND4P35, MEFV, TUBGCP6, MTND2P12, ZFAND3, LSM7, RP11-331G2.6, IAPP, AP5B1, ST20, AC105339.1, RPL30P14, TNFSF14, ARHGAP1,
RPAP2, MILR1, RPS13P2, ATP5F1AP2, CTD-2179L22.1, ANKRD40, EML3, LDB3, ZNF385A, C1QTNF6, RNF214, MAP4K5, UVSSA, SLC25A33, TOMM7, RP11-346I3.2, LMOD1, EMILIN3, POLR2J3, SAG, ONECUT3, ZRANB3, HAUS3, YWHAQP5, CCNI2,
ACOXL, HPSE, CYLD, FAM227B, VPS37C, SNCG, CLEC16A, L3MBTL1, DRC12, NDRG3, SRP54-AS1, CROCCP3, CTD-3088G3.8, TREH, ZNF808, PRELID2, ZNF567, KICS2, AC063976.7, RAB14, FHIP2B, RP11-548H18.2, RHOXF2B, FBXO44, CCDC144CP,
CYP46A1, CYP4F11, SYT17, NUDT16L1, RP11-617J18.1, ELF2, CCDC38, CARM1LP, CSMD1, CUX1, THG1L, RASGRP4, SOWAHC, SH2D3A, PRAF2, HMGCL, AC008686.1, CCDC27, TSPAN5, LANCL3, ZNF347, RP11-371A22.1, PDXDC2P, ATG9B, LRRD1,
PTCHD1, ZNF275, PDK2, CCDC30, UPK3BL1, MALSU1, LRFN3, ATP2C2, ADGRE2, QNG1, ZC3H10, KAZN, ABHD1, POTEI, GAPDHP72, TMPRSS11B, ZNF716, TMEM175, IRF2BP2, ACVR1B, SEMA4F, GPT2, AS3MT, FOXP4, CALN1,
ZNF2, GLIS2, MYO18A, ST3GAL2, CSPP1, FADS3, ABHD18, ARFGEF3, LRRC47, DOC2A, FBLIM1, TMEM50B, NSUN5P2, CRK, SPATA6L, GPR82, P4HTM, KIAA1958, LIMS2, MTCL1, TMEM127, ZNF114, PTAFR, DOK4, SNX29,
SDHA, FAM184B, TINCR, ZGRF1, OAZ3, SRCIN1, RP11-15G8.1, APOBEC3C, RP11-288H12.3, ASTN2, APOBEC3G, B3GALT6, ZNF395, ZNF785, LCLAT1, DMBT1L1, CDC34, ZSCAN5A, CEP41, ELOCP33, RHBDL2, ZNF430, PLXNA3, RP11-49K24.6, PYGO1,
CUTA, GPN2, PIK3R2, ABCC6, NMNAT1, AMPD2, RP11-461G12.2, ACSL6, ZBTB8A, SFT2D3, BCAS1, DPYSL2, FRA10AC1, EEF1GP1, ZNF212, AC019109.1, BORCS8, TBXA2R, IKZF3, AMD1P4, TAPBP, RPL7P9, TXLNA, IKBKG, MGRN1,
HEMK1, KCNC2, PLA2G6, PLA2G2C, EPN1, SHROOM4, RRAS, TSLIG3C, PRRT3, UBXN6, SLC25A17, STRA6, MAP3K12, KIAA1671, LY6E, AZU1, PPP5D1P, RILPL1, CDKAL1, BNIPL, STAT2, AC018738.2, TMEM240, LRRC28, LAIR1
